Organism: Homo sapiens
Source: miEAA, miRTarBase mature

microRNAs (35):
hsa-miR-200c-5p, hsa-miR-205-3p, hsa-miR-214-3p, hsa-miR-25-3p, hsa-miR-32-5p, hsa-miR-33a-3p, hsa-miR-3619-5p, hsa-miR-363-3p, hsa-miR-367-3p, hsa-miR-3942-3p, hsa-miR-4325, hsa-miR-4509, hsa-miR-513b-3p, hsa-miR-548ac, hsa-miR-548ae-3p, hsa-miR-548ah-3p, hsa-miR-548aj-3p, hsa-miR-548am-3p, hsa-miR-548aq-3p, hsa-miR-548bb-3p, hsa-miR-548d-3p, hsa-miR-548h-3p, hsa-miR-548j-3p, hsa-miR-548x-3p, hsa-miR-548z,
hsa-miR-550a-3p, hsa-miR-5701, hsa-miR-600, hsa-miR-6165, hsa-miR-759, hsa-miR-761, hsa-miR-7703, hsa-miR-92a-3p, hsa-miR-92b-3p, hsa-miR-98-5p

microRNA set: CNIH1
